Gene list: maged2
Species: Homo sapiens
Database: Harmonizome dataset GeneRIF Biological Term Annotations
Description: melanoma antigen family D2. This gene is a member of the MAGED gene family. The MAGED genes are clustered on chromosome Xp11. This gene is located in Xp11.2, a hot spot for X-linked mental retardation (XLMR). This gene may also be involved in several types of cancer, including breast cancer and melanoma. Alternative splicing results in multiple transcript variants. [provided by RefSeq, Aug 2013] (NCBI Entrez Gene Database, 10916)
Set type: biological term
Association: gene-biological term associations from literature-supported statements describing functions of genes
Measurement: association by literature curation

Genes (4):
TNFRSF10B, MAGED2, TP53, MAGED1
